Organism: Canis lupus familiaris
Source: Gene Ontology annotations
Aspect: biological process
Evidence codes: IBA biological aspect of ancestor; IEA electronic annotation

Genes annotated directly (4):
- ADAM10 (ADAM metallopeptidase domain 10): involved in, IEA
- BACE2 (beta-secretase 2): involved in, IEA
- ITM2B (integral membrane protein 2B): involved in, IBA; IEA
- ITM2C (integral membrane protein 2C): involved in, IEA

GO term: negative regulation of amyloid precursor protein biosynthetic process
Any process that stops, prevents, or reduces the frequency, rate or extent of the chemical reactions and pathways resulting in the formation of amyloid precursor protein (APP), the precursor of amyloid-beta.
Identifier: GO:0042985
Synonyms: down regulation of amyloid precursor protein biosynthetic process; down-regulation of amyloid precursor protein biosynthetic process; downregulation of amyloid precursor protein biosynthetic process; negative regulation of amyloid precursor protein anabolism; negative regulation of amyloid precursor protein biosynthesis; negative regulation of amyloid precursor protein formation
Parent terms: is a negative regulation of glycoprotein biosynthetic process; is a regulation of amyloid precursor protein biosynthetic process
Regulates: negatively regulates amyloid precursor protein biosynthetic process
